Organism: Xenopus tropicalis
Source: Gene Ontology annotations
Aspect: biological process
Evidence codes: IBA biological aspect of ancestor; IEA electronic annotation

Genes annotated directly (2):
- cadps (Ca2+ dependent secretion activator): acts upstream of or within, IEA
- cadps2 (Ca++-dependent secretion activator 2): acts upstream of or within, IEA

Genes annotated directly: involved in, IBA (6):
cplx1, cplx2, cplx4, lman1l, snapin, XB5845204

Further genes annotated to more specific terms (34):
doc2a doc2b LOC100491227 LOC100496796 LOC100497338 otof prrt2 rims1 rims2 rims3 rph3a rph3al snap23 snap25 snap29 snca stx1b stx2 stxbp1 stxbp2 stxbp3 sv2a syt1 syt11 syt13
syt2 syt4 syt5 syt7 syt8 unc13a unc13b unc13c znf385b

GO term: synaptic vesicle exocytosis
Fusion of intracellular membrane-bounded vesicles with the pre-synaptic membrane of the neuronal cell resulting in release of neurotransmitter into the synaptic cleft.
Identifier: GO:0016079
Parent terms: is a regulated exocytosis; is a establishment of localization in cell; is a vesicle-mediated transport in synapse; is a signal release from synapse; part of neurotransmitter secretion; part of synaptic vesicle cycle
Child terms with annotated genes: synaptic vesicle priming (13); synaptic vesicle fusion to presynaptic active zone membrane (8); calcium ion-regulated exocytosis of neurotransmitter (3); calcium-dependent activation of synaptic vesicle fusion (14)
